Gene set: mitotic dna integrity checkpoint
Species: Homo sapiens
Database: Harmonizome dataset GO Biological Process Annotations 2015
Description: A mitotic cell cycle process that controls cell cycle progression in response to changes in DNA structure by monitoring the integrity of the DNA. The DNA integrity checkpoint begins with detection of DNA damage, defects in DNA structure or DNA replication, and ends with signal transduction. (Gene Ontology, GO_0044774)
Link: http://amigo.geneontology.org/amigo/term/GO:0044774
Set type: biological process

Genes (41):
- ATF2 (activating transcription factor 2)
- BLM (BLM RecQ like helicase)
- C10orf90 (chromosome 10 open reading frame 90)
- CCNA2 (cyclin A2)
- CCND1 (cyclin D1)
- CCNG1 (cyclin G1)
- CDK1 (cyclin dependent kinase 1)
- CDK2 (cyclin dependent kinase 2)
- CDK5RAP3 (CDK5 regulatory subunit associated protein 3)
- CLSPN (claspin)
- FBXO31 (F-box protein 31)
- FOXN3 (forkhead box N3)
- FOXO4 (forkhead box O4)
- GIGYF2 (GRB10 interacting GYF protein 2)
- HMGA2 (high mobility group AT-hook 2)
- HUS1 (HUS1 checkpoint clamp component)
- HUS1B (HUS1 checkpoint clamp component B)
- IER3 (immediate early response 3)
- MBD4 (methyl-CpG binding domain 4, DNA glycosylase)
- MDC1 (mediator of DNA damage checkpoint 1)
- MRE11 (MRE11 double strand break repair nuclease)
- MSH2 (mutS homolog 2)
- NAE1 (NEDD8 activating enzyme E1 subunit 1)
- NBN (nibrin)
- NEK11 (NIMA related kinase 11)
- RAD9A (RAD9 checkpoint clamp component A)
- RFWD3 (ring finger and WD repeat domain 3)
- RPA2 (replication protein A2)
- RPS27L (ribosomal protein S27 like)
- SETMAR (SET and mariner transposase domain methyltransferase)
- SYF2 (SYF2 pre-mRNA splicing factor)
- TAOK3 (TAO kinase 3)
- TICRR (TOPBP1 interacting checkpoint and replication regulator)
- TIPIN (TIMELESS interacting protein)
- TOP2A (DNA topoisomerase II alpha)
- TOP2B (DNA topoisomerase II beta)
- TP53 (tumor protein p53)
- TP63 (tumor protein p63)
- TP73 (tumor protein p73)
- XPC (XPC complex subunit, DNA damage recognition and repair factor)
- ZNF830 (zinc finger protein 830)
